Organism: Homo sapiens
Source: ChEA3, GTEx co-expression library
Content: the 300 genes whose expression follows the factor's most closely across GTEx samples

Co-expressed genes (300):
SCNM1, ZMAT5, ZNF438, QTGAL, TAF12, SUPT4H1, RARA-AS1, C19orf38, CYB5R4, SLC22A4, HSPBAP1, AP5B1, RASGRP4, LILRB3, MSRB1, B9D2, DEDD, DYSF, SH2B2, C3orf86P, SPI1, ZNF586, PELATON, RGL4, FRAT2,
FPR1, PEAK3, RHOG, ARL11, SIRPB1, NFE2, GPR141, NSUN5, MED11, H2BC4, TSEN34, NCF2, CKLF, TNFRSF10C, HCK, LILRA2, DOK3, NCF4, SELPLG, FUT7, NLRP12, SIGLEC5, SNAI3, GRK6, AGTRAP,
LILRA6, GLT1D1, OSCAR, FPR2, GPSM3, CSF2RA, IFITM2, LINC00937, CEACAM4, GPATCH3, IGSF6, TREML3P, C5AR2, LRRC25, TREML2, PPP1R3D, SIGLEC9, CLEC4A, RIN3, CD300LF, FRAT1, GYG1, ADGRG3, FCER1G, S1PR4,
SIRPB2, CWF19L1, TYROBP, RGS19, H3-3A, CXCR1, BIN2, C1orf162, NLRC4, NKAP, TTI2, ATG7, WAS, HRH2, CFP, MEFV, APOBR, ALOX5AP, LINC01270, IL18RAP, CHMP6, TBXAS1, NME8, CPPED1, FGR,
TMLHE, CSF3R, RIPOR2, PGS1, ZNF787, ZNF746, BST1, REM2, FCGR2A, SHKBP1, XPO6, UBOX5, NAIF1, MXD3, ST20, SIGLEC7, VSIR, NFE4, C16orf54, TLR1, USB1, CFLAR-AS1, ADGRE2, SSH2, MPPE1,
HBB, FADD, SLC9A8, MTX1, APOBEC3A, ARRB2, SLC16A3, FGD3, LILRA5, COP1, CDA, MTMR14, CST7, MYO1F, NAIP, MAP2K6, PSTPIP1, TPK1, LINC02035, ZNF18, CEACAM3, PIRAT1, CLEC4E, ARHGDIB, BACC1,
LENG1, PIK3CG, VASP, TIMM17B, YIPF1, LINC02285, PIK3CD-AS1, NCF4-AS1, S100Z, TLR8, UBALD2, ICAM3, USP10, FFAR2, RTF2, FCGR1BP, AQP9, SDHAF2, ZNF143, PLBD1, TIPE2, TWF2, BIN3, FBXO6, ISY1,
AGO2, LINC01506, NRBF2, CYTH4, NCF1B, LILRA1, ZNF319, VAV1, DHRS13, SECTM1, PRAM1, TFEB, TFIP11, CEACAM21, ALPL, VIM-AS1, SIGLEC14, FAM157A, EVI2B, GPANK1, HBA2, ZDHHC18, NINJ2, CD300C, SENCR,
HCG27, GMIP, NCF1C, RELT, UBR5-DT, UBE2D1, TBCC, PADI4, VSTM1, TMEM71, LINC00528, SLC15A4, SELL, NFAM1, LSM10, APBB1IP, UBAP1, ADAM8, TREM1, DPEP2, ARSG, PPP4C, XKR8, GAPT, CARD8-AS1,
CSNK1A1L, GP9, PYCARD, JAML, PILRA, GMFG, SNX20, ITGAM, CYREN, KCNE1, FAM89B, THOC5, ADGRE3, CTDP1, IL17RA, CLEC4D, NHSL2, CIRSR, LST1, RGS18, PPCDC, ZC3H10, C6orf47, LUCAT1, PTAFR,
R3HDM4, TZMP1, ABTB1, CCNDBP1, C14orf93, CXCR2, ZNF467, PROK2, FAM53C, ZNF394, ALOX5, C3orf62, IL10RB, P2RY13, PTCRA, TNFSF13B, TLR9, MSL3, PYGL, MIR646HG, BMX, ZNF230, SMAP2, TOP3A, RNF149,
SLC12A9, MILR1, USP15, CDK5RAP2, BORCS6, TNFSF8, NCF1, LINC01271, UBXN2B, FCGR1A, TLR2, RARA, LY6G6F, SWSAP1, GP1BA, RAB32, GLIPR2, RAC2, CHMP2A, AKIRIN2, CATIP-AS1, SLC31A2, AOAH-IT1, ELL, LPAR2

Transcription factor: DNTTIP1 (deoxynucleotidyltransferase terminal interacting protein 1)
